Organism: Gallus gallus
Source: Gene Ontology annotations
Aspect: biological process
Evidence codes: IEA electronic annotation

Genes annotated directly (1):
- THSD4 (thrombospondin type 1 domain containing 4): involved in, IEA

GO term: microfibril assembly
The aggregation, arrangement and bonding together of microfibril.
Identifier: GO:0160054
Parent terms: is a cellular component assembly; is a supramolecular fiber organization
